Gene set: female infertility
Species: Homo sapiens
Database: Harmonizome dataset GAD Gene-Disease Associations
Set type: disease
Association: gene-disease associations curated from genetic association studies
Measurement: genetic association by data aggregation from genome-wide association and other genetic association studies

Genes (7):
- AMH (anti-Mullerian hormone)
- AMHR2 (anti-Mullerian hormone receptor type 2)
- CTH (cystathionine gamma-lyase)
- ESR1 (estrogen receptor 1)
- FOLR1 (folate receptor alpha)
- SLC19A1 (solute carrier family 19 member 1)
- TCN2 (transcobalamin 2)
